skin papilloma
Danio rerio, Alliance of Genome Resources disease annotations

A skin benign neoplasm that is composed of epithelial cells and a fibrous stalk.

Identifier: DOID:3178
Synonyms: cutaneous papilloma; papilloma of skin; verruca; verrucas; wart; warts
Parent terms: is a Human papillomavirus infectious disease; is a papilloma; is a Benign Skin Neoplasms, Epithelial; is a Viral Skin Diseases
Child terms with annotated genes: WHIM syndrome 1 (2); anogenital venereal wart (32); epidermodysplasia verruciformis (4)
Evidence codes: IEA electronic annotation

Associated genes (5):
- ccl20b (C-C motif chemokine ligand 20b): marker via orthology, IEA based on CCL20 (Hsa)
- ccl20l (C-C motif chemokine ligand 20-like): marker via orthology, IEA based on CCL20 (Hsa)
- tlr2 (toll-like receptor 2): marker via orthology, IEA based on TLR2 (Hsa)
- ccl20a.4 (C-C motif chemokine ligand 20a, duplicate 4): marker via orthology, IEA based on CCL20 (Hsa)
- ccl20a.3 (C-C motif chemokine ligand 20a, duplicate 3): marker via orthology, IEA based on CCL20 (Hsa)

Further genes annotated to more specific terms (33):
- cd28 (CD28 molecule)
- cib1 (calcium and integrin binding 1 (calmyrin))
- cxcr4a (C-X-C motif chemokine receptor 4a)
- cxcr4b (C-X-C motif chemokine receptor 4b)
- foxp3a (forkhead box P3a)
- foxp3b (forkhead box P3b)
- ifnphi2 (interferon phi 2)
- ifnphi3 (interferon phi 3)
- il10 (interleukin 10)
- il12ba (interleukin 12Ba)
- il12bb (interleukin 12B, b)
- il21 (interleukin 21)
- il4 (interleukin 4)
- il6 (interleukin 6 (interferon, beta 2))
- myd88 (MYD88 innate immune signal transduction adaptor)
- ptpn11a (protein tyrosine phosphatase non-receptor type 11a)
- ptpn11b (protein tyrosine phosphatase non-receptor type 11b)
- ptpn6 (protein tyrosine phosphatase non-receptor type 6)
- rhoh (ras homolog family member H)
- serpinf1 (serpin peptidase inhibitor, clade F (alpha-2 antiplasmin, pigment epithelium derived factor), member 1)
- tgfb1a (transforming growth factor, beta 1a)
- tgfb1b (transforming growth factor, beta 1b)
- tlr3 (toll-like receptor 3)
- tlr4ba (toll-like receptor 4b, duplicate a)
- tlr7 (toll-like receptor 7)
- tlr8a (toll-like receptor 8a)
- tlr8b (toll-like receptor 8b)
- tlr9 (toll-like receptor 9)
- tmc6b (transmembrane channel-like 6b)
- tmc8 (transmembrane channel-like 8)
- tnfa (tumor necrosis factor a (TNF superfamily, member 2))
- tnfb (tumor necrosis factor b (TNF superfamily, member 2))
- tnfrsf18 (tumor necrosis factor receptor superfamily, member 18)
